Organism: Homo sapiens
Source: DSigDB
Evidence: ChEMBL activity

Targets (7):
- CYP2C19 (cytochrome P450 family 2 subfamily C member 19): Potency 1995.3 nM
- TSHR (thyroid stimulating hormone receptor): Potency 31622.8 nM
- TP53 (tumor protein p53): Potency 31622.8 nM
- CYP3A4 (cytochrome P450 family 3 subfamily A member 4): Potency 12589.3 nM
- MAPK1 (mitogen-activated protein kinase 1): Potency 31622.8 nM
- HSD17B10 (hydroxysteroid 17-beta dehydrogenase 10): Potency 31622.8 nM
- CYP1B1 (cytochrome P450 family 1 subfamily B member 1)

Compound: 7,8-Benzoflavone
